Familial platelet disorder with associated myeloid malignancy
Homo sapiens, Enrichr library Rare Diseases GeneRIF Gene Lists

Set type: genes associated with a disease
Resource: https://www.ncbi.nlm.nih.gov/gene/about-generif

Genes (9):
ANKRD26, CBFB, JAK2, LOX, LOXL1, LOXL2, MYH10, PF4, RUNX1
